Relations of Homo sapiens UBR2 in MSigDB transcription factor motif sets, through Pathway Commons

UBR2 has its expression controlled by NR3C1.